Organism: Homo sapiens
Source: Enrichr library OMIM Expanded
Set type: genes associated with a disease
Resource: http://www.omim.org/downloads

Genes (99):
GNAQ, AIP, DRD1, IL13, PTGDR, ALOX5, JAK1, CTBP1, LHCGR, DRD2, HSP90AA1, PHF11, PTPRU, GNAI2, ASRT3, GIPC1, CXCR2, GTF2B, ADCY1, ARNT, TFAP2A, IGES, CREBBP, ADORA2A, AKAP13,
PTGIR, PLAG1, JAK2, PPARA, RELA, POU2F1, VIPR1, HLA-G, LHB, SMAD1, IGF1R, MUC7, AXIN2, MEN1, CHI3L1, CCL11, HMGA2, PTPN13, HNF1A, STAT3, CSNK2A2, OPRD1, ADCY5, HNF4A, CSNK2A1,
CDK1, PPP2CA, APC, FOS, HNMT, IQGAP1, TNF, PTK2, GNAS, TSHB, TBX21, NHERF1, EP300, SCGB3A2, CGA, IL12B, RGS18, NFKB1, CAV3, CDX2, KPNA2, PRKACA, ADCY2, CCND1, THRA,
CRHR1, CAV1, IRAK3, SCGB1A1, ASRT6, TSHR, NR2F1, ARHGEF4, CTNNB1, NCOR2, CEBPA, FUS, HNF1B, PIK3R1, PLA2G7, ASRT4, AHR, PTGER2, CREB1, BUB1, NPSR1, HDAC2, PTPRK, EGFR

Gene list: asthma
